Organism: Rattus norvegicus
Source: Gene Ontology annotations
Aspect: molecular function
Evidence codes: ISS sequence or structural similarity

Genes annotated directly (1):
- Ppp1cb: enables, ISS

GO term: myosin phosphatase activity
Catalysis of the reaction: phosphomyosin + H2O = myosin + phosphate.
Identifier: GO:0017018
Synonyms: myosin phosphatase, intrinsic catalyst activity
Parent terms: is a protein serine/threonine phosphatase activity
